Organism: Homo sapiens
Source: Enrichr library Rare Diseases GeneRIF Gene Lists
Set type: genes associated with a disease
Resource: https://www.ncbi.nlm.nih.gov/gene/about-generif

Genes (49):
DLL4, RELB, S100A9, TGFBR2, SERPINA1, DOCK6, COL4A5, NSMCE3, EHMT1, BRCA2, SAMHD1, EGFR, NIPBL, SHOX, ADAMTSL4, RAC1, SCN1A, TBX5, CCR2, KCNC1, TBC1D24, LCN2, LMOD1, LMNB2, PTEN,
PPP3CA, SHH, NOTCH1, LMNB1, TBX3, KATNIP, CXCL12, FMR1, RBPJ, IL10RA, UGT1A1, PNPLA6, BRCA1, LMBR1, ZEB2, SMC1A, EOGT, CHRM3, VRK2, CCR5, PNPO, ARHGAP31, CREBBP, TFAP2A

Gene set: Oliver syndrome
